Organism: Homo sapiens
Source: GenCC gene-disease validity submissions

Genes (1):
- SFTPA2 (surfactant protein A2): moderate (autosomal dominant, Genomics England PanelApp); limited (unknown, Laboratory for Molecular Medicine)

Disease: idiopathic pulmonary fibrosis
Identifier: MONDO:0008345
